Organism: Homo sapiens
Source: ChEA3 tissue library, muscle
Content: genes co-expressed with the factor in samples of this tissue

Co-expressed genes (300):
ATAD2B, TAF1, INO80D, KMT2C, BPTF, GPATCH2L, LCOR, BAZ2B, TNRC6B, TTBK2, ZNF460, HELZ, HECTD4, MDM4, SETD2, BIRC6, LONP2, ASH1L, MED13L, BRWD1, NCOR1, USP34, RALGAPA1, MYO9A, ALMS1,
LRIG2, ZBTB20, MGA, UBR5, SUZ12P1, ZBTB37, GAN, KAT6A, RP11-1023L17.1, WDFY3, MKLN1, LNPEP, LRCH3, RP11-33B1.1, RP11-274B21.1, RP11-252A24.2, PHIP, TAOK1, UBN2, CHD9, BRAF, SUGT1, ZNF236, ZNF407, AKAP9,
MDN1, TULP4, ANKRD17, ANKRD36, PHC3, RBM12B, SMG1P1, ZBED6, ZNF814, RP3-449O17.1, DMXL1, SYNE1, RICTOR, CCDC150P1, GAPVD1, RAB11FIP1P1, ZNF782, ZNF417, SMG1P5, TET2, KANSL1, PLEKHM3, PCDHGB8P, AKAP13, NHLRC2,
KMT2E, VPS13C, SCAF8, ZNF573, ZNF292, BMS1P1, PCDHGA8, RBM15, ARID2, DOP1A, VPS13D, KCNJ13, NAA25, EPC1, DMD, HYCC2, ANKRD36C, ZC3H6, LRRC37B, FANCC, LINC01347, MED13, SLC60A2, CROCCP3, CEP350,
KMT2A, ZNF264, TRMT44, BLTP1, PPP6R3, MYCBP2, CPLANE1, BRD10, ARID1B, RRP8, ARIH1, HOOK3, ANKRD12, ZNF141, PARGP1, WDR7, ANKRD36B, CRYBG3, UTRN, ARHGEF12, NF1, MTR, ATF7IP, PIAS2, UHRF2P1,
LRRC37A2, RIF1, SPG11, POU2F1, KIF27, ZNF808, ZNF652, RREB1, RP11-454F8.2, NIPBL, KANSL1L, N4BP2L2, ADAM20, USP3, RAPGEF6, SMG1, BDP1, TUT4, USP31, NR2C2, DICER1, AGO3, GIGYF2, ZNF805, ZNF552,
DNHD1, HUWE1, RFX3, ZNF518A, ELF2, PCDHGB9P, MAST4, PCF11, ZNF44, CHD6, ZNF638, GDAP2, CCDC200, CEP192, RC3H1, ZNF91, FAM13A, FBXL20, ARFGEF1, ZNF780B, DYRK1A, BCLAF3, RANBP2, SCAF11, HIPK3,
SMG1P4, SMG1P3, UBE2Q2P2, ERCC6L2, KCNRG, TIAM2, RNF19A, WDR33, TCP11L2, NCOA2, RSU1P3, ZNF154, RALGAPA1P1, PCM1, AMOTL1, ATXN7, KDM4C, RP11-9J18.1, UBR4, GARNL3, PIKFYVE, ATG2B, HEATR5B, CHD2, PKD2L2,
ELMO1, DENND4A, RORA, ELK4, CDK13, ZBTB35, GPR18, PHF3, VPS13A, TTN, LIFR, RP11-176H8.1, NOL9, CHD7, ZNF721, CPEB4, ZNF587, THADA, GUSBP2, APC, LRP6, TAS2R30, CENPC, HERC1, RNF169,
MAPKAPK5, AC003989.4, MON2, AC092881.1, SPATA31G1, MPV17L, MFSD1P1, ZNF543, ZNF548, MAP3K2, NFIA, ARHGAP5, VPS8, RTTN, EMSY, RASGRP1, GANC, SYNRG, PPP1R9A, ATRX, TAC4, NPIPB4, HIVEP2, CEP95, HNRNPA1P76,
ARHGAP10, NFAT5, CARINH, MLH3, PCNX1, UBE2Q2P1, RCL1, HDAC9, ZNF529, DNAH1, CLOCK, MARCHF6, ZNF606, ANKHD1, KPNA6, LCORL, CAMSAP2, HAPSTR1, SNRK, MKRN5P, VPS13B, TSPYL6, TMEM33, ETF1P2, CLASP1,
USF3, VPS53, ABCA10, GTF2IP12, SYNE2, HLA-DPB2, ZNF644, MBD5, DST, ZNF587B, NAIP, NBEA, RP11-213G2.3, DIS3L2, CFAP70, AKAP6, DENND4C, NBEAL1, ZNF875, CH17-472G23.4, PARD3, RALGAPA2, ASXL2, ROCK2, SETX

Transcription factor: HMBOX1 (homeobox containing 1)
